Organism: Mus musculus
Source: Enrichr library CellMarker 2024
Set type: marker genes of a cell type
Resource: http://bio-bigdata.hrbmu.edu.cn/CellMarker/

Genes (18):
Cldn15, Ezr, F11r, Fxyd3, Gpm6a, Igfbp5, Krt18, Krt19, Krt7, Lgals2, Msln, Rspo1, Sbsn, Sfrp2, Slc39a8, Slurp1, Upk1b, Upk3b

Gene list: Wnt2+ Cell Lung Mouse
